microRNA set: regulation of modification of synaptic structure (GO:1905244)
Species: Homo sapiens
Database: miEAA, GO Annotations indirect mature

microRNAs (148):
- hsa-miR-4511
- hsa-miR-3129-3p
- hsa-miR-3184-5p
- hsa-miR-125b-5p
- hsa-miR-4718
- hsa-miR-185-3p
- hsa-miR-3173-3p
- hsa-miR-505-3p
- hsa-miR-6832-3p
- hsa-miR-509-5p
- hsa-miR-6827-5p
- hsa-miR-204-5p
- hsa-miR-4723-5p
- hsa-miR-4720-5p
- hsa-miR-5008-5p
- hsa-miR-335-5p
- hsa-miR-4492
- hsa-miR-583
- hsa-miR-455-3p
- hsa-miR-6865-5p
- hsa-miR-7844-5p
- hsa-miR-490-5p
- hsa-miR-5011-3p
- hsa-miR-484
- hsa-miR-4695-5p
- hsa-miR-765
- hsa-miR-3622b-5p
- hsa-miR-1537-5p
- hsa-miR-4799-3p
- hsa-miR-4779
- hsa-miR-6815-5p
- hsa-miR-5001-5p
- hsa-miR-130b-3p
- hsa-miR-5588-5p
- hsa-miR-1908-5p
- hsa-miR-3941
- hsa-miR-106b-5p
- hsa-miR-5006-3p
- hsa-miR-3124-3p
- hsa-miR-149-5p
- hsa-miR-4508
- hsa-let-7a-5p
- hsa-miR-4275
- hsa-miR-202-3p
- hsa-let-7d-5p
- hsa-miR-548ao-5p
- hsa-miR-329-3p
- hsa-miR-423-5p
- hsa-miR-449c-3p
- hsa-miR-5583-5p
- hsa-miR-22-5p
- hsa-miR-3937
- hsa-miR-1255b-5p
- hsa-let-7b-5p
- hsa-miR-603
- hsa-miR-3609
- hsa-miR-203a-3p
- hsa-miR-877-3p
- hsa-miR-5698
- hsa-miR-362-3p
- hsa-miR-1233-5p
- hsa-miR-519d-3p
- hsa-miR-526b-3p
- hsa-miR-498-5p
- hsa-miR-6090
- hsa-miR-8485
- hsa-miR-6870-5p
- hsa-miR-605-5p
- hsa-miR-143-5p
- hsa-miR-1911-3p
- hsa-miR-4498
- hsa-miR-4418
- hsa-miR-4781-5p
- hsa-miR-597-5p
- hsa-miR-320a-3p
- hsa-miR-466
- hsa-miR-98-5p
- hsa-let-7g-5p
- hsa-miR-6891-5p
- hsa-miR-519b-3p
- hsa-miR-106a-5p
- hsa-miR-6726-5p
- hsa-miR-519c-3p
- hsa-miR-6787-5p
- hsa-miR-361-5p
- hsa-miR-4733-3p
- hsa-miR-10a-5p
- hsa-miR-920
- hsa-miR-7106-5p
- hsa-miR-30a-5p
- hsa-miR-7111-5p
- hsa-miR-221-5p
- hsa-miR-4436b-5p
- hsa-miR-4755-5p
- hsa-let-7f-5p
- hsa-miR-20b-5p
- hsa-miR-676-5p
- hsa-miR-4645-5p
- hsa-miR-623
- hsa-let-7c-5p
- hsa-miR-762
- hsa-miR-3614-3p
- hsa-miR-4277
- hsa-miR-6744-5p
- hsa-miR-92a-3p
- hsa-miR-17-3p
- hsa-miR-132-3p
- hsa-miR-592
- hsa-miR-6802-5p
- hsa-miR-548ah-5p
- hsa-miR-5584-3p
- hsa-miR-4672
- hsa-miR-20a-5p
- hsa-miR-548b-3p
- hsa-miR-1255a
- hsa-miR-29a-3p
- hsa-miR-17-5p
- hsa-miR-211-5p
- hsa-miR-4500
- hsa-miR-744-5p
- hsa-miR-8073
- hsa-miR-4796-3p
- hsa-miR-519a-3p
- hsa-miR-3180-5p
- hsa-miR-4458
- hsa-miR-342-3p
- hsa-miR-6825-5p
- hsa-miR-7854-3p
- hsa-miR-3621
- hsa-miR-663a
- hsa-miR-4446-5p
- hsa-let-7e-5p
- hsa-miR-4735-5p
- hsa-miR-548t-5p
- hsa-miR-509-3-5p
- hsa-let-7i-5p
- hsa-miR-4999-5p
- hsa-miR-4673
- hsa-miR-93-5p
- hsa-miR-10b-5p
- hsa-miR-548ax
- hsa-miR-21-5p
- hsa-miR-5591-5p
- hsa-miR-6778-5p
- hsa-miR-7-5p
- hsa-miR-548az-5p
- hsa-miR-218-5p
- hsa-miR-4300
